Disease: nonphotosensitive trichothiodystrophy 9
Species: Xenopus tropicalis
Database: Alliance of Genome Resources disease annotations
Description: A nonphotosensitive trichothiodystrophy that is characterized by brittle hair and nails and scaly skin, accompanied by failure to thrive, microcephaly, and neuromotor developmental delay that has material basis in homozygous mutation in the MARS1 gene on chromosome 12q13.
Identifier: DOID:0061024
Synonyms: TTD9
Parent terms: is a autosomal recessive disease; is a nonphotosensitive trichothiodystrophy
Evidence codes: IEA electronic annotation

Associated genes (1):
- mars1 (methionyl-tRNA synthetase 1): implicated via orthology, IEA based on MARS1 (Hsa)
